Organism: Mus musculus
Source: TFLink, small- and large-scale evidence

Targets (399):
2310057M21Rik, 2810408A11Rik, 4930519P11Rik, Aamdc, Aasdh, Abhd17b, Ablim1, Acad11, Ache, Actn3, Actn4, Adgrb3, Adgrl3, Agap1, Agap3, Agk, Agpat3, Aimp2, Akap10, Alg10, Alkbh3, Alpk1, Alyref, Amotl1, Anapc1,
Anapc11, Ap1g1, Ap4e1, Apobec3, Arfgef2, Arid1a, Ark2c, Arrdc3, Atad2b, Atf6, Atg4c, Atp11a, Atp5mc3, Atp6v0d1, Atxn7l1, Bag5, Barhl1, Bbs7, Bcl3, Bcl9l, Bhlhe40, Bhlhe41, Birc2, Bnip3l, Bola3,
Brca2, Brd1, Brpf3, Bsg, Btbd6, Cacng2, Cacng3, Casp14, Ccdc107, Ccdc34, Ccdc60, Ccdc85c, Ccnl1, Cct8, Cdc123, Cdc42ep3, Cdh11, Cdh4, Cdipt, Cdiptos, Cdk8, Cdkn2aip, Cebpb, Cep120, Cep126,
Cep57, Chd2, Chordc1, Ciapin1, Cic, Cltc, Cnot11, Cnot6, Cnppd1, Coa8, Cops4, Cops8, Coq9, Cox5a, Cpne4, Crbn, Crebzf, Crip2, Crk, Csde1, Ctnnb1, Cuedc1, Cxxc4, Cyb5r4, Dcaf1,
Dctn4, Diaph1, Dlgap4, Dnajc13, Dop1a, Dpy19l3, Drc8, Dsc3, Dsg4, Dsp, Dst, Dstyk, Dynlt3, E130116L18Rik, Eaf2, Edar, Eif4a2, Eif4b, Eif4enif1, Eif5b, Elmod2, Enc1, Epo, Eps8, Erbin,
Ercc6l2, Ess2, Etnk1, Exoc2, Fam193a, Fam3c, Fam50b, Fam76b, Fastkd2, Fermt2, Fgf9, Fhip1b, Fkbp9, Foxj3, Fra10ac1, Frg2f1, Fxr1, Galnt11, Garem1, Gbp10, Gbp9, Get4, Glo1, Glra1, Glt28d2,
Glud1, Gm20390, Gm20715, Gm37240, Gm4791, Gm5447, Gm826, Gmfb, Gnb2, Gnpda2, Gns, Gprin1, Gtf2a1, Gtf2b, Gucy1a2, H2ac18, H3-3a, Henmt1, Hes6, Hivep2, Hnrnpa0, Hspb8, Id4, Ift43, Ift46,
Ing3, Ints10, Iqank1, Iqcb1, Irf2, Iscu, Isy1, Jun, Jup, Klhl11, Kmt2b, Lemd2, Lhfpl7, Litaf, Lonp1, Lsm12, Lysmd1, Mafb, Magi1, Man1b1, Map2k7, Mapk8ip2, Mcc, Mcm10, Mdh1b,
Meis2, Mettl18, Mex3c, Mmgt1, Mmut, Morf4l1, Mrpl15, Mrpl39, Mrpl48, Mrrf, Msmo1, Mtcl1, Mtf2, Mtln, Mtmr10, Mtmr3, Mtmr6, Mtss2, Mybpc2, Myrf, N4bp2l2, Naprt, Nav3, Ncor2, Ndufa11,
Ndufa7, Ndufaf4, Nedd4, Neurl4, Nfix, Nfyb, Nipsnap2, Nisch, Nmbr, Nme1, Nos1ap, Notch1, Nr4a2, Nudt16, Nudt5, Nudt9, Nup93, Odad4, Odc1, Osbpl10, Pard3, Pcbp1, Pdzd2, Pex7, Pgp,
Phf3, Pithd1, Pkig, Pknox1, Plekhb1, Plgrkt, Pms2, Polr1h, Polr1has, Ppargc1a, Ppp1cb, Ppp1r2, Ppp4r4, Ppp5c, Preb, Prn, Prnp, Prss16, Psma7, Pten, Ptp4a2, Qtman, Rab2b, Raver2, Rbbp8,
Rbck1, Rbm12b1, Rbm18, Retreg1, Retreg2, Rev1, Rexo1, Rfwd3, Rheb, Rnf38, Rnf44, Rnf6, Rnf7, Rnpc3, Ro60, Rph3a, Rpl3, Rps10, Rps12, Rps28, Rsf1, Rtraf, Saal1, Sack1h, Sart3,
Sav1, Sc5d, Scaf11, Scap, Scg2, Scnm1, Scp2, Scrt1, Sdad1, Sec23a, Sec31a, Secisbp2, Secisbp2l, Sema3c, Sema6a, Sez6, Shld2, Sik1, Sik3, Sinhcaf, Sirt1, Slc12a2, Slc16a9, Slc38a2, Slc39a1,
Slc39a13, Slc44a1, Smap1, Smg7, Snrpd1, Socs1, Spaca6, Sptlc1, Srsf1, Srxn1, Ss18l1, Ss18l2, Stag1, Stx11, Susd6, Syncrip, Taco1, Taf4, Taf5l, Tatdn2, Tbata, Tbl1x, Tcf12, Tcf3, Tcf4,
Tex14, Tex261, Tfap4, Tgfbrap1, Thumpd2, Tmem219, Tmem87b, Tob1, Tox4, Tpk1, Tpt1, Trarg1, Trpc4ap, Trpm7, Tsn, Txndc9, Ubc, Ube2d2a, Ube2d3, Ube3c, Uchl5, Ufl1, Ulk2, Unc13a, Urb2,
Usp12, Usp4, Vav3, Virma, Vmac, Vta1, Washc1, Washc4, Wdr41, Wdr70, Wfikkn2, Xpot, Yap1, Yipf6, Zdhhc24, Zfp341, Zfp382, Zfp667, Zfp706, Zfp740, Zmiz2, Zmym5, Zmynd11, Zswim6

Transcription factor: Foxn1 (forkhead box N1)
